Transcription factor: JMJD6 (jumonji domain containing 6, arginine demethylase and lysine hydroxylase) (part 3 of 4)
Species: Homo sapiens
Database: TFLink, small- and large-scale evidence

Targets, continued:
MT1F, MT1X, MT2A, MT3, MTA1, MTA2, MTA3, MTAP, MTARC2, MTBP, MTCH1, MTCH2, MTCL1, MTCL2, MTCL3, MTCP1, MTDH, MTERF1, MTERF3, MTERF4, MTF1, MTF2, MTFMT, MTFP1, MTFR1,
MTFR1L, MTG1, MTG2, MTHFD1, MTHFD1L, MTHFD2, MTHFD2L, MTHFR, MTHFS, MTHFSD, MTIF2, MTIF3, MTLN, MTMR10, MTMR12, MTMR2, MTMR3, MTMR4, MTMR9, MTNAP1, MTNR1A, MTO1, MTOR, MTPAP, MTPN,
MTR, MTRES1, MTREX, MTRF1, MTRF1L, MTRFR, MTRNR2L1, MTRR, MTSS1, MTSS2, MTTP, MTUS1, MTX1, MTX2, MUC1, MUC12, MUL1, MUS81, MUTYH, MVB12A, MVD, MVK, MX1, MXD1, MXD3,
MXD4, MXI1, MXRA7, MYADM, MYB, MYBBP1A, MYBL1, MYC, MYCBP, MYCBP2, MYCL, MYCN, MYD88, MYDGF, MYG1, MYH10, MYH11, MYH9, MYL12A, MYL12B, MYL3, MYL5, MYL6, MYL6B, MYL9,
MYLIP, MYLK, MYNN, MYO10, MYO15B, MYO18A, MYO19, MYO1B, MYO1C, MYO1D, MYO1E, MYO1F, MYO5A, MYO7A, MYO9A, MYO9B, MYOF, MYOM1, MYORG, MYPOP, MYRF, MZF1, MZT1, MZT2A, MZT2B,
N4BP1, N4BP2, NAA10, NAA15, NAA16, NAA20, NAA25, NAA30, NAA35, NAA38, NAA40, NAA50, NAA60, NAA80, NAAA, NAALADL2, NAB2, NABP1, NABP2, NACA, NACC2, NADK, NADK2, NADSYN1, NAE1,
NAGA, NAGK, NAGLU, NAGPA, NAIF1, NALCN, NALF1, NALF2, NAMPT, NANOS1, NANOS3, NANP, NANS, NAP1L1, NAP1L4, NAPA, NAPEPLD, NAPG, NARF, NARS1, NARS2, NASP, NAT10, NAT14, NAT16,
NATD1, NAV2, NAV3, NAXD, NAXE, NBAS, NBDY, NBEA, NBEAL1, NBEAL2, NBL1, NBN, NBPF1, NBPF11, NBPF12, NBPF15, NBPF19, NBPF9, NBR1, NCALD, NCAM1, NCAPD2, NCAPD3, NCAPG, NCAPG2,
NCAPH, NCAPH2, NCBP1, NCBP2, NCBP2AS2, NCBP2L, NCBP3, NCDN, NCEH1, NCK1, NCK2, NCKAP5L, NCKIPSD, NCLN, NCOA1, NCOA2, NCOA3, NCOA4, NCOA5, NCOA7, NCOR1, NCOR2, NCS1, NDC1, NDC80,
NDE1, NDEL1, NDFIP1, NDFIP2, NDNF, NDOR1, NDRG1, NDRG2, NDRG3, NDRG4, NDST1, NDST2, NDST3, NDUFA1, NDUFA10, NDUFA11, NDUFA13, NDUFA2, NDUFA3, NDUFA5, NDUFA6, NDUFA7, NDUFAB1, NDUFAF1, NDUFAF2,
NDUFAF3, NDUFAF4, NDUFAF5, NDUFAF6, NDUFAF7, NDUFAF8, NDUFB1, NDUFB10, NDUFB11, NDUFB2, NDUFB3, NDUFB4, NDUFB5, NDUFB6, NDUFB7, NDUFB9, NDUFC1, NDUFC2, NDUFC2-KCTD14, NDUFS1, NDUFS2, NDUFS3, NDUFS4, NDUFS7, NDUFS8,
NDUFV1, NDUFV2, NDUFV3, NECAB1, NECAB2, NECAB3, NECAP1, NECAP2, NECTIN1, NECTIN2, NEDD1, NEDD4, NEDD4L, NEDD8, NEDD8-MDP1, NEDD9, NEFH, NEIL1, NEIL2, NEIL3, NEK1, NEK11, NEK2, NEK3, NEK4,
NEK5, NEK6, NEK7, NEK8, NEK9, NELFA, NELFB, NELFCD, NELFE, NELL2, NEMF, NEMP1, NEMP2, NENF, NES, NETO2, NEU1, NEURL1, NEURL1B, NEURL2, NEURL3, NEURL4, NEUROG2, NF1, NF2,
NFASC, NFAT5, NFATC1, NFATC2, NFATC2IP, NFATC3, NFATC4, NFE2L1, NFE2L2, NFE2L3, NFIA, NFIB, NFIC, NFIL3, NFIX, NFKB1, NFKB2, NFKBIA, NFKBIB, NFKBID, NFKBIE, NFKBIL1, NFKBIZ, NFS1, NFU1,
NFX1, NFXL1, NFYA, NFYB, NFYC, NGDN, NGFR, NGLY1, NGRN, NHEJ1, NHERF2, NHLRC1, NHLRC2, NHLRC3, NHP2, NHSL1, NHSL3, NIBAN1, NIBAN2, NIBAN3, NICN1, NICOL1, NID1, NID2, NIF3L1,
NIFK, NIM1K, NIN, NINJ1, NINL, NIP7, NIPA1, NIPAL1, NIPAL3, NIPBL, NIPSNAP1, NIPSNAP2, NISCH, NIT1, NKAIN1, NKAIN2, NKAIN3, NKAIN4, NKAPD1, NKD2, NKIRAS1, NKIRAS2, NKRF, NKTR, NKX2-1,
NKX2-5, NKX6-1, NLE1, NLGN1, NLGN2, NLK, NLN, NLRC5, NLRP1, NLRP14, NLRX1, NMB, NMD3, NME1, NME2, NME3, NME4, NME6, NME7, NME9, NMNAT1, NMNAT3, NMRAL1, NMRK1, NMT1,
NMT2, NMUR1, NNMT, NNT, NOA1, NOAZFP, NOB1, NOC2L, NOC3L, NOC4L, NOCT, NOD1, NOG, NOL11, NOL12, NOL3, NOL4, NOL4L, NOL6, NOL7, NOL8, NOL9, NOLC1, NOM1, NONO,
NOP10, NOP14, NOP16, NOP2, NOP53, NOP56, NOP58, NOP9, NOPCHAP1, NOS1AP, NOS3, NOSIP, NOTCH1, NOTCH2NLA, NOTCH3, NOTUM, NOVA1, NOXA1, NOXO1, NPAS1, NPAS2, NPAS3, NPAT, NPC1, NPC2,
NPDC1, NPEPL1, NPFF, NPHP1, NPHP3, NPHP4, NPL, NPLOC4, NPM1, NPM3, NPNT, NPPB, NPPC, NPR1, NPR2, NPR3, NPRL2, NPRL3, NPTN, NPTX1, NPTX2, NPW, NPY1R, NQO2, NR0B1,
NR1D2, NR1H2, NR1H3, NR2C1, NR2C2, NR2C2AP, NR2F1, NR2F2, NR2F6, NR3C1, NR3C2, NR4A1, NR4A2, NR4A3, NR6A1, NRARP, NRAS, NRBF2, NRBP1, NRBP2, NRCAM, NRDC, NRDE2, NREP, NRF1,
NRG1, NRG2, NRG4, NRIP1, NRIP3, NRL, NRM, NRN1, NRN1L, NRP1, NRP2, NRSN2, NRTN, NRXN2, NRXN3, NSA2, NSD1, NSD2, NSD3, NSDHL, NSFL1C, NSG1, NSG2, NSL1, NSMAF,
NSMCE1, NSMCE2, NSMCE4A, NSMF, NSRP1, NSUN2, NSUN3, NSUN4, NSUN5, NSUN6, NT5C, NT5C1A, NT5C3A, NT5C3B, NT5DC1, NT5DC2, NT5DC3, NT5E, NT5M, NTAN1, NTAQ1, NTF3, NTHL1, NTMT1, NTN1,
NTN3, NTN4, NTNG1, NTNG2, NTPCR, NTRK1, NTRK2, NUB1, NUBP1, NUBP2, NUBPL, NUCB1, NUCB2, NUCKS1, NUCLEOLIN, NUDC, NUDCD1, NUDCD2, NUDCD3, NUDT1, NUDT10, NUDT11, NUDT15, NUDT16L1, NUDT17,
NUDT18, NUDT19, NUDT2, NUDT21, NUDT3, NUDT4, NUDT4B, NUDT5, NUDT6, NUDT8, NUDT9, NUF2, NUFIP1, NUFIP2, NUMA1, NUMB, NUMBL, NUP107, NUP133, NUP153, NUP155, NUP160, NUP188, NUP205, NUP214,
NUP35, NUP42, NUP43, NUP50, NUP54, NUP58, NUP62, NUP85, NUP88, NUP93, NUP98, NUS1, NUSAP1, NUTF2, NUTM1, NVL, NXF1, NXN, NXPE3, NXPH1, NXPH3, NXPH4, NXT1, NXT2, NYAP1,
OAF, OARD1, OAS3, OASL, OAT, OAZ1, OAZ2, OAZ3, OBSCN-AS1, OBSL1, OCEL1, OCIAD1, OCRL, ODAD1, ODAD3, ODAD4, ODC1, ODF2, ODF2L, ODR4, OFD1, OGA, OGDH, OGFOD1, OGFOD2,
OGFOD3, OGFR, OGFRL1, OGG1, OGT, OIP5, OLA1, OLFM1, OLFM2, OLFML2A, OLFML2B, OLFML3, OLIG1, OLIG2, OMA1, ONECUT1, ONECUT2, OPA1, OPA3, OPHN1, OPRD1, OPRL1, OPTN, ORAI1, ORAI2,
ORAI3, ORC1, ORC2, ORC3, ORC4, ORC5, ORC6, ORMDL1, ORMDL2, ORMDL3, OS9, OSBP, OSBP2, OSBPL10, OSBPL1A, OSBPL3, OSBPL5, OSBPL6, OSBPL7, OSBPL8, OSBPL9, OSCAR, OSCP1, OSER1, OSGEP,
OSGEPL1, OSGIN1, OSGIN2, OSMR, OSR2, OST4, OSTC, OSTF1, OSTM1, OTOP2, OTUB1, OTUD1, OTUD3, OTUD4, OTUD5, OTUD6B, OTUD7B, OTULIN, OTULINL, OTX1, OVCA2, OXA1L, OXCT1, OXLD1, OXNAD1,
OXR1, OXSM, OXSR1, OXTR, P2RX4, P2RX5, P2RX6, P2RY2, P3H1, P3H3, P3H4, P4HA1, P4HB, P4HTM, PA2G4, PAAF1, PAAT, PABIR1, PABIR2, PABPC1, PABPC1L, PABPC4, PABPN1, PACC1, PACRG,
PACRGL, PACS1, PACS2, PACSIN2, PACSIN3, PAF1, PAFAH1B1, PAFAH1B2, PAFAH1B3, PAFAH2, PAH, PAICS, PAIP1, PAIP2, PAK1, PAK1IP1, PAK4, PAK6, PALB2, PALD1, PALLD, PALM, PALM2AKAP2, PALM3, PALS1,
PALS2, PAM, PAM16, PAN2, PAN3, PANK1, PANK2, PANK3, PANK4, PANX1, PAPOLA, PAPOLG, PAPSS1, PAQR3, PAQR4, PAQR6, PAQR8, PAQR9, PARD3, PARD3B, PARD6A, PARD6B, PARK7, PARL, PARM1,
PARN, PARP1, PARP10, PARP11, PARP12, PARP14, PARP16, PARP2, PARP3, PARP6, PARP8, PARP9, PARS2, PARVB, PASK, PATL1, PATL2, PATZ1, PAWR, PAX5, PAX6, PAX8, PAXBP1, PAXIP1, PAXX,
PBK, PBRM1, PBX1, PBX2, PBX3, PC, PCBD1, PCBD2, PCBP1, PCBP2, PCBP3, PCBP4, PCCA, PCCB, PCDH1, PCDH17, PCDH9, PCDHA4, PCDHA8, PCDHAC2, PCDHB3, PCDHGA9, PCDHGB7, PCDHGC3, PCED1A,
PCED1B, PCF11, PCGF1, PCGF2, PCGF3, PCGF5, PCID2, PCIF1, PCK2, PCLAF, PCM1, PCMTD1, PCMTD2, PCNA, PCNP, PCNT, PCNX1, PCNX2, PCNX3, PCNX4, PCOLCE, PCOLCE2, PCP4, PCSK1N, PCSK4,
PCSK5, PCSK6, PCSK7, PCTP, PCYOX1, PCYOX1L, PCYT1A, PCYT1B, PDAP1, PDCD10, PDCD11, PDCD2, PDCD2L, PDCD4, PDCD5, PDCD6, PDCD6IP, PDCD7, PDCL, PDCL3, PDE10A, PDE12, PDE2A, PDE3A, PDE3B,
PDE4A, PDE4B, PDE4C, PDE4D, PDE5A, PDE6B, PDE6D, PDE7A, PDE8A, PDF, PDGFA, PDGFB, PDGFC, PDGFD, PDGFRA, PDGFRB, PDHA1, PDHB, PDHX, PDIA3, PDIA4, PDIA5, PDIA6, PDIK1L, PDK1,
PDK2, PDK3, PDK4, PDLIM1, PDLIM2, PDLIM4, PDLIM5, PDLIM7, PDP1, PDP2, PDPK1, PDRG1, PDS5A, PDS5B, PDSS1, PDSS2, PDXDC1, PDXK, PDXP, PDZD11, PDZD2, PDZD7, PDZD8, PDZD9, PDZK1,
PDZRN3, PEAK1, PEBP4, PEDS1, PEDS1-UBE2V1, PEF1, PEG10, PELI1, PELI2, PELI3, PELO, PELP1, PEMT, PEPD, PER1, PER2, PER3, PES1, PET100, PET117, PEX1, PEX10, PEX11B, PEX11G, PEX12,
PEX13, PEX14, PEX16, PEX19, PEX2, PEX26, PEX3, PEX39, PEX5, PEX5L, PEX6, PEX7, PFAS, PFDN1, PFDN4, PFDN5, PFKFB2, PFKFB3, PFKFB4, PFKL, PFKM, PFKP, PFN1, PFN2, PFN4,
PGAM5, PGAP1, PGAP2, PGAP3, PGAP4, PGAP6, PGBD1, PGBD2, PGBD3, PGBD4, PGBD5, PGCKA1, PGD, PGGHG, PGGT1B, PGK1, PGLS, PGM1, PGM2, PGM2L1, PGM3, PGP, PGPEP1, PGRMC1, PGRMC2,
PGS1, PHACTR2, PHACTR4, PHAF1, PHAX, PHB1, PHB2, PHC1, PHC2, PHETA1, PHF1, PHF10, PHF11, PHF12, PHF13, PHF14, PHF19, PHF2, PHF20, PHF20L1, PHF21A, PHF21B, PHF23, PHF3, PHF5A,
PHF6, PHF7, PHF8, PHIP, PHKA1, PHKA2, PHKB, PHKG1, PHKG2, PHLDA1, PHLDA2, PHLDB1, PHLDB2, PHLDB3, PHLPP1, PHLPP2, PHOSPHO2, PHPT1, PHRF1, PHTF1, PHTF2, PHYH, PHYHD1, PHYHIP, PHYHIPL,
PHYKPL, PI4K2B, PI4KA, PI4KB, PIAS1, PIAS2, PIAS3, PIAS4, PIBF1, PICALM, PIDD1, PIERCE1, PIERCE2, PIEZO1, PIF1, PIGA, PIGB, PIGBOS1, PIGC, PIGG, PIGH, PIGL, PIGM, PIGN, PIGO,
PIGP, PIGQ, PIGT, PIGU, PIGV, PIGW, PIGX, PIGZ, PIH1D1, PIH1D2, PIK3AP1, PIK3C2A, PIK3C2B, PIK3C3, PIK3CA, PIK3CB, PIK3CD, PIK3IP1, PIK3R1, PIK3R2, PIK3R3, PIM1, PIM3, PIMREG, PIN1,
PIN4, PINK1, PINLYP, PINX1, PIP4K2A, PIP4K2B, PIP4P1, PIP5K1B, PIP5K1C, PIP5KL1, PIPOX, PIR, PISD, PITHD1, PITPNB, PITPNC1, PITPNM1, PITPNM3, PITX1, PITX2, PITX3, PIWIL4, PJA1, PJA2, PJVK,
PKD1, PKD2, PKDCC, PKIA, PKIB, PKIG, PKM, PKMYT1, PKN1, PKN2, PKN3, PKNOX1, PKNOX2, PKP3, PKP4, PLA2G12A, PLA2G4D, PLA2G6, PLAA, PLAAT1, PLAC8, PLAC9, PLAG1, PLAGL1, PLAGL2,
PLAT, PLAU, PLBD2, PLCB1, PLCB2, PLCB4, PLCD3, PLCG1, PLCG2, PLCH1, PLCL1, PLCL2, PLCXD1, PLD1, PLD2, PLD5, PLD6, PLEC, PLEKHA1, PLEKHA2, PLEKHA3, PLEKHA5, PLEKHA6, PLEKHA7, PLEKHA8,
PLEKHB1, PLEKHB2, PLEKHF1, PLEKHF2, PLEKHG1, PLEKHG2, PLEKHG3, PLEKHG4, PLEKHG4B, PLEKHG5, PLEKHG6, PLEKHH1, PLEKHH2, PLEKHH3, PLEKHJ1, PLEKHM1, PLEKHM2, PLEKHM3, PLEKHO1, PLEKHO2, PLGRKT, PLIN2, PLIN3, PLK1, PLK2,
PLK3, PLK4, PLK5, PLLP, PLOD1, PLOD2, PLOD3, PLP1, PLP2, PLPBP, PLPP1, PLPP3, PLPP5, PLPP6, PLPP7, PLPPR1, PLPPR5, PLRG1, PLSCR1, PLSCR3, PLSCR4, PLTP, PLXDC1, PLXNA2, PLXNA3,
PLXNA4, PLXNB1, PLXNB2, PLXNB3, PLXNC1, PMAIP1, PMEL, PMEPA1, PMF1, PMFBP1, PML, PMM1, PMM2, PMP22, PMPCA, PMPCB, PMS1, PMS2, PMVK, PNCK, PNISR, PNKD, PNKP, PNMA1, PNMA2,
PNMA3, PNMA8A, PNN, PNO1, PNP, PNPLA2, PNPLA3, PNPLA6, PNPLA7, PNPLA8, PNPO, PNPT1, PNRC1, PNRC2, POC1A, POC1B, POC5, PODXL, POFUT1, POFUT2, POFUT3, POFUT4, POGK, POGLUT1, POGLUT2,
POGLUT3, POGZ, POLA1, POLA2, POLD1, POLD2, POLD3, POLD4, POLDIP2, POLDIP3, POLE, POLE2, POLE3, POLE4, POLG, POLG2, POLH, POLI, POLK, POLM, POLN, POLQ, POLR1A, POLR1B, POLR1C,
POLR1D, POLR1E, POLR1F, POLR1G, POLR1H, POLR2A, POLR2B, POLR2C, POLR2D, POLR2E, POLR2F, POLR2G, POLR2H, POLR2I, POLR2J, POLR2J3, POLR2K, POLR2L, POLR2M, POLR3A, POLR3B, POLR3C, POLR3D, POLR3E, POLR3F,
POLR3G, POLR3H, POLR3K, POM121, POM121C, POM121L2, POMGNT1, POMGNT2, POMK, POMT1, POMT2, POMZP3, PON2, POP1, POP4, POP5, POP7, POR, POT1, POU2AF3, POU2F1, POU2F2, POU3F1, POU3F2, POU3F3,
POU6F1, POU6F2, PPA1, PPA2, PPAN, PPARA, PPARD, PPARGC1B, PPAT, PPCDC, PPCS, PPDPF, PPEF1, PPFIA1, PPFIA3, PPFIA4, PPFIBP1, PPFIBP2, PPHLN1, PPIA, PPIB, PPIC, PPID, PPIE, PPIF,
PPIG, PPIH, PPIL1, PPIL2, PPIL3, PPIL4, PPIL6, PPIP5K2, PPL, PPM1A, PPM1B, PPM1D, PPM1F, PPM1G, PPM1H, PPM1J, PPM1K, PPM1L, PPM1M, PPOX, PPP1CA, PPP1CB, PPP1CC, PPP1R10, PPP1R11,
PPP1R12A, PPP1R12B, PPP1R12C, PPP1R13B, PPP1R13L, PPP1R14A, PPP1R14B, PPP1R14C, PPP1R15B, PPP1R16A, PPP1R18, PPP1R1C, PPP1R2, PPP1R21, PPP1R26, PPP1R35, PPP1R37, PPP1R3B, PPP1R3C, PPP1R3D, PPP1R3E, PPP1R3F, PPP1R42, PPP1R7, PPP1R8,
PPP1R9A, PPP1R9B, PPP2CA, PPP2CB, PPP2R1A, PPP2R1B, PPP2R2A, PPP2R2C, PPP2R2D, PPP2R3A, PPP2R3B, PPP2R3C, PPP2R5A, PPP2R5B, PPP2R5C, PPP2R5D, PPP2R5E, PPP3CA, PPP3CC, PPP3R1, PPP4C, PPP4R1, PPP4R2, PPP4R3A, PPP4R3B,
PPP4R4, PPP5C, PPP5D1P, PPP6C, PPP6R1, PPP6R2, PPP6R3, PPRC1, PPT1, PPT2, PPWD1, PPY, PQBP1, PRAC2, PRAF2, PRAME, PRC1, PRCC, PRCP, PRDM1, PRDM10, PRDM11, PRDM15, PRDM16, PRDM2,
PRDM4, PRDM5, PRDM8, PRDX1, PRDX2, PRDX4, PRDX5, PRDX6, PRELID1, PRELID2, PRELID3A, PRELID3B, PREP, PREPL, PREX1, PRH1, PRICKLE1, PRICKLE3, PRICKLE4, PRIM1, PRIM2, PRIMA1, PRIMPOL, PRKAA1, PRKAA2,
PRKAB1, PRKAB2, PRKACA, PRKACB, PRKAG1, PRKAG2, PRKAR1A, PRKAR2A, PRKAR2B, PRKCA, PRKCE, PRKCG, PRKCH, PRKCI, PRKCQ, PRKCSH, PRKCZ, PRKD1, PRKD2, PRKD3, PRKDC, PRKG1, PRKN, PRKRA, PRKRIP1,
PRLR, PRMT1, PRMT2, PRMT2IP, PRMT3, PRMT5, PRMT6, PRMT7, PRMT8, PRMT9, PRND, PRNP, PROCA1, PROK2, PROKR1, PRORP, PROS1, PROSER1, PROSER3, PROX1, PRP4K, PRPF18, PRPF19, PRPF3, PRPF31,
PRPF38A, PRPF38B, PRPF4, PRPF40A, PRPF40B, PRPF6, PRPF8, PRPH, PRPS2, PRPSAP1, PRPSAP2, PRR11, PRR13, PRR14, PRR14L, PRR15, PRR16, PRR3, PRR4, PRR5, PRR5-ARHGAP8, PRR5L, PRR7, PRRC1, PRRC2A,
PRRC2B, PRRC2C, PRRG1, PRRG4, PRRT1, PRRT2, PRSS12, PRSS27, PRSS35, PRSS36, PRSS50, PRSS51, PRSS56, PRTFDC1, PRTG, PRUNE1, PRUNE2, PRXL2C, PSAT1, PSCA, PSD, PSD3, PSEN1, PSENEN, PSIP1,
PSKH1, PSMA1, PSMA2, PSMA3, PSMA4, PSMA5, PSMA7, PSMB1, PSMB10, PSMB3, PSMB4, PSMB5, PSMB9, PSMC2, PSMC3, PSMC3IP, PSMC4, PSMC5, PSMC6, PSMD1, PSMD10, PSMD11, PSMD12, PSMD13, PSMD14,
PSMD2, PSMD3, PSMD4, PSMD5, PSMD6, PSMD7, PSMD8, PSMD9, PSME1, PSME2, PSME3, PSME3IP1, PSME4, PSMF1, PSMG1, PSMG2, PSMG3, PSMG4, PSORS1C1, PSPC1, PSPH, PSRC1, PSTK, PTAR1, PTBP1,
PTBP2, PTBP3, PTCD1, PTCD2, PTCD3, PTCH1, PTCH2, PTDSS1, PTDSS2, PTEN, PTGER2, PTGES2, PTGES3, PTGFRN, PTGIS, PTGR1, PTGR2, PTGR3, PTH1R, PTHLH, PTK2, PTK2B, PTK6, PTK7, PTMA,
PTMS, PTN, PTOV1, PTP4A1, PTP4A2, PTPA, PTPDC1, PTPMT1, PTPN1, PTPN11, PTPN12, PTPN13, PTPN14, PTPN18, PTPN2, PTPN21, PTPN23, PTPN4, PTPN5, PTPN6, PTPN9, PTPRA, PTPRB, PTPRD, PTPRE,
PTPRF, PTPRG, PTPRH, PTPRJ, PTPRK, PTPRU, PTPRZ1, PTRH1, PTRH2, PTRHD1, PTS, PTTG1, PTTG1IP, PUDP, PUF60, PUM1, PUM2, PUM3, PURA, PURB, PURG, PUS1, PUS10, PUS7, PUS7L,
PUSL1, PVALB, PVR, PVRIG, PWP1, PWWP2A, PWWP2B, PWWP3A, PXDC1, PXDN, PXK, PXMP2, PXN, PXYLP1, PYCARD, PYCR1, PYCR2, PYCR3, PYDC1, PYGB, PYGL, PYGO1, PYGO2, PYM1, PYROXD1,
PYURF, PYY, QARS1, QDPR, QKI, QPCTL, QRICH1, QRSL1, QSER1, QSOX1, QTGAL, QTMAN, QTRT1, QTRT2, R3HCC1, R3HDM1, R3HDM2, R3HDM4, RAB10, RAB11A, RAB11B, RAB11FIP2, RAB11FIP3, RAB11FIP4, RAB11FIP5,
RAB12, RAB13, RAB14, RAB18, RAB1A, RAB1B, RAB21, RAB22A, RAB23, RAB24, RAB26, RAB27A, RAB28, RAB29, RAB2A, RAB2B, RAB30, RAB31, RAB32, RAB33B, RAB34, RAB35, RAB37, RAB3A, RAB3C,
RAB3D, RAB3GAP1, RAB3GAP2, RAB3IL1, RAB3IP, RAB40B, RAB40C, RAB4A, RAB4B, RAB5A, RAB5B, RAB5IF, RAB6A, RAB6B, RAB7A, RAB8A, RAB8B, RABAC1, RABEP1, RABEP2, RABEPK, RABGAP1, RABGAP1L, RABGEF1, RABGGTA,
RABGGTB, RABIF, RABL3, RABL6, RAC1, RAC3, RACGAP1, RACK1, RAD1, RAD17, RAD18, RAD21, RAD23A, RAD23B, RAD50, RAD51, RAD51AP1, RAD51AP2, RAD51B, RAD51C, RAD51D, RAD52, RAD54B, RAD54L, RAD9A,
RADX, RAE1, RAET1G, RAF1, RAG1, RAG2, RAI1, RAI14, RALA, RALB, RALBP1, RALGAPA1, RALGAPA2, RALGAPB, RALGDS, RALGPS1, RALGPS2, RALY, RAMAC, RAMP1, RAN, RANBP1, RANBP10, RANBP17, RANBP2,
RANBP3, RANBP6, RANBP9, RANGAP1, RANGRF, RAP1A, RAP1B, RAP1GAP, RAP1GDS1, RAP2A, RAP2B, RAP2C, RAPGEF1, RAPGEF2, RAPGEF3, RAPGEF4, RAPGEF5, RAPGEF6, RAPGEFL1, RAPH1, RARA, RARS1, RARS2, RASA1, RASA2,
RASA3, RASAL1, RASAL2, RASAL3, RASD1, RASD2, RASEF, RASGEF1A, RASGEF1B, RASGEF1C, RASGRF1, RASGRP1, RASGRP2, RASGRP3, RASIP1, RASL10A, RASL11A, RASL11B, RASSF1, RASSF2, RASSF3, RASSF4, RASSF5, RASSF8, RAVER1,
RAVER2, RB1, RB1CC1, RBAK, RBAK-RBAKDN, RBBP4, RBBP5, RBBP6, RBBP7, RBBP8, RBBP9, RBCK1, RBFA, RBFOX2, RBIS, RBKS, RBL1, RBL2, RBM10, RBM12, RBM12B, RBM14, RBM15, RBM15B, RBM17,
RBM18, RBM19, RBM20, RBM22, RBM23, RBM25, RBM26, RBM27, RBM28, RBM3, RBM33, RBM34, RBM38, RBM39, RBM4, RBM42, RBM45, RBM47, RBM48, RBM4B, RBM5, RBM6, RBM7, RBM8A, RBMS1,
RBMX, RBMX2, RBMXL1, RBP1, RBPJ, RBPJL, RBPMS, RBPMS2, RBSN, RBX1, RC3H1, RC3H2, RCAN1, RCAN2, RCBTB1, RCBTB2, RCC1, RCC2, RCCD1, RCE1, RCHY1, RCL1, RCN1, RCN2, RCOR1,
RCOR2, RCOR3, RCVRN, RDH10, RDH11, RDX, REC8, RECK, RECQL, RECQL4, RECQL5, REEP1, REEP2, REEP3, REEP4, REEP5, REEP6, REG4, REL, RELA, RELB, RELCH, RELL2, RELN, RELT,
REPIN1, REPS1, RER1, RERE, RERG, RESF1, REST, RET, RETREG1, RETREG2, RETREG3, RETSAT, REV1, REV3L, REX1BD, REXO1, REXO2, REXO4, REXO5, RFC1, RFC2, RFC4, RFESD, RFFL, RFK,
RFLNA, RFPL2, RFT1, RFTN2, RFWD3, RFX1, RFX2, RFX3, RFX4, RFX5, RFXANK, RGCC, RGL1, RGL2, RGMA, RGMB, RGP1, RGPD8, RGS10, RGS12, RGS14, RGS16, RGS17, RGS19, RGS2,
RGS20, RGS3, RGS5, RGS6, RGS7, RGS7BP, RGS9, RGS9BP, RHBDD1, RHBDD2, RHBDD3, RHBDF1, RHBDF2, RHBDL3, RHBG, RHCE, RHEB, RHEBL1, RHNO1, RHOA, RHOB, RHOBTB1, RHOBTB2, RHOBTB3, RHOC,
RHOD, RHOF, RHOG, RHOJ, RHOQ, RHOT1, RHOT2, RHOU, RHPN1, RIBC1, RIBC2, RIC1, RIC8A, RIC8B, RICTOR, RIDA, RIF1, RIGI, RIIAD1, RILP, RILPL1, RILPL2, RIMKLB, RIMOC1, RIMS1,
RIN1, RING1, RINT1, RIOK1, RIOK2, RIOK3, RIOX2, RIPK1, RIPK2, RIPOR1, RIPOR2, RIT1, RITA1, RLF, RLIG1, RLIM, RMC1, RMDN1, RMDN3, RMI1, RMI2, RMND1, RMND5A, RMND5B, RMP64,
RNASE11, RNASE4, RNASEH1, RNASEH2A, RNASEH2B, RNASEH2C, RNASEK, RNASEK-C17orf49, RNASET2, RND1, RND2, RND3, RNF10, RNF103, RNF11, RNF111, RNF113A, RNF114, RNF115, RNF121, RNF123, RNF126, RNF13, RNF130, RNF138,
RNF139, RNF14, RNF141, RNF144A, RNF144B, RNF145, RNF146, RNF149, RNF150, RNF152, RNF157, RNF166, RNF167, RNF168, RNF169, RNF170, RNF181, RNF182, RNF185, RNF187, RNF19A, RNF19B, RNF2, RNF20, RNF207,
RNF208, RNF213, RNF214, RNF215, RNF216, RNF217, RNF220, RNF227, RNF24, RNF25, RNF26, RNF31, RNF34, RNF38, RNF4, RNF40, RNF41, RNF43, RNF44, RNF5, RNF6, RNF7, RNF8, RNFT1, RNGTT,
RNH1, RNMT, RNPC3, RNPEP, RNPS1, RO60, ROBO1, ROBO3, ROCK1, ROCK2, ROGDI, ROM1, ROMO1, ROPN1L, ROR1, ROR2, RORA, RP9, RPA1, RPA2, RPA3, RPAIN, RPAP1, RPAP2, RPAP3,
RPE, RPF1, RPF2, RPGR, RPGRIP1L, RPIA, RPL10, RPL10A, RPL11, RPL13, RPL13A, RPL14, RPL15, RPL17, RPL17-C18orf32, RPL18, RPL18A, RPL19, RPL21, RPL22, RPL22L1, RPL23, RPL23A, RPL24, RPL26,
RPL26L1, RPL27, RPL27A, RPL28, RPL29, RPL3, RPL30, RPL31, RPL32, RPL34, RPL35, RPL35A, RPL36, RPL36A, RPL36A-HNRNPH2, RPL36AL, RPL37, RPL37A, RPL38, RPL39L, RPL4, RPL41, RPL5, RPL6, RPL7,
RPL7A, RPL7L1, RPL8, RPL9, RPLP0, RPLP1, RPLP2, RPN1, RPN2, RPP14, RPP21, RPP25L, RPP30, RPP38, RPP40, RPRD1B, RPRD2, RPRM, RPS10, RPS10-NUDT3, RPS11, RPS12, RPS13, RPS14, RPS15,
RPS15A, RPS16, RPS17, RPS18, RPS19, RPS19BP1, RPS2, RPS20, RPS21, RPS23, RPS24, RPS25, RPS26, RPS27, RPS27A, RPS27L, RPS28, RPS29, RPS3, RPS3A, RPS4X, RPS5, RPS6, RPS6KA1, RPS6KA2,
RPS6KA3, RPS6KA4, RPS6KA5, RPS6KB1, RPS6KB2, RPS6KC1, RPS6KL1, RPS7, RPS8, RPS9, RPSA, RPTOR, RPUSD1, RPUSD2, RPUSD3, RPUSD4, RRAD, RRAGA, RRAGB, RRAGC, RRAGD, RRAS, RRAS2, RRBP1, RREB1,
RRM1, RRM2, RRM2B, RRN3, RRP1, RRP15, RRP1B, RRP36, RRP7A, RRP8, RRP9, RRS1, RSAD1, RSAD2, RSBN1, RSBN1L, RSL1D1, RSL24D1, RSPH1, RSPH14, RSPH3, RSPH4A, RSPH6A, RSPO1, RSPO2,
RSPRY1, RSRC1, RSRC2, RSRP1, RSU1, RTCA, RTCB, RTEL1, RTEL1-TNFRSF6B, RTF1, RTF2, RTKN, RTKN2, RTL10, RTL8A, RTL8B, RTL8C, RTL9, RTN1, RTN3, RTN4, RTN4IP1, RTN4R, RTN4RL1, RTRAF,
RTTN, RUBCN, RUBCNL, RUFY1, RUFY2, RUFY3, RUFY4, RUMY1, RUMY4, RUNDC3B, RUNX1, RUNX1T1, RUNX2, RUSC1, RUSC2, RUSF1, RUVBL1, RUVBL2, RWDD1, RWDD2B, RWDD3, RXRA, RXRB, RXYLT1, RYBP,
RYK, RYR2, S100A1, S100A10, S100A11, S100A13, S100A16, S100A2, S100PBP, S1PR1, SAAL1, SAC3D1, SACK1D, SAE1, SAFB, SAFB2, SALL1, SALL2, SALL3, SAMD10, SAMD11, SAMD13, SAMD14, SAMD15, SAMD4A,
SAMD4B, SAMD8, SAMM50, SAMTOR, SANBR, SAP130, SAP18, SAP30, SAP30BP, SAP30L, SAPCD2, SAR1A, SAR1B, SARAF, SARS2, SART1, SART3, SASH1, SASS6, SAT1, SAT2, SATB2, SAV1, SAXO1, SAXO2,
SAXO4, SAXO5, SAXO6, SAYSD1, SBDS, SBF1, SBF2, SBK1, SBNO1, SBNO2, SC5D, SCAF1, SCAF11, SCAF4, SCAF8, SCAI, SCAMP1, SCAMP2, SCAMP3, SCAMP4, SCAMP5, SCAND1, SCAP, SCAPER, SCARA3,
SCARA5, SCARB1, SCARB2, SCCPDH, SCFD1, SCFD2, SCG2, SCGN, SCHIP1, SCLT1, SCLY, SCMH1, SCML1, SCML2, SCN1B, SCN3A, SCN4B, SCN8A, SCNM1, SCNN1G, SCO1, SCO2, SCRIB, SCRN2, SCRN3,
SCUBE1, SCYL1, SCYL2, SCYL3, SDC1, SDC2, SDC3, SDC4, SDCBP, SDCBP2, SDCCAG8, SDE2, SDF2, SDF2L1, SDF4, SDHA, SDHAF1, SDHAF2, SDHAF3, SDHB, SDHC, SDHD, SDK1, SDK2, SDR39U1,
SEC11C, SEC13, SEC14L1, SEC14L2, SEC14L5, SEC16A, SEC16B, SEC22A, SEC22B, SEC22C, SEC23A, SEC23B, SEC23IP, SEC24A, SEC24B, SEC24C, SEC24D, SEC31A, SEC61A1, SEC61A2, SEC61B, SEC61G, SEC62, SEC63, SECISBP2,
SECTM1, SEH1L, SELENOF, SELENOH, SELENOI, SELENOK, SELENOM, SELENON, SELENOO, SELENOS, SELENOT, SELENOW, SELL, SEMA3A, SEMA3B, SEMA3C, SEMA3D, SEMA3E, SEMA3F, SEMA4A, SEMA4B, SEMA4C, SEMA4F, SEMA4G, SEMA5B,
SEMA6A, SEMA6B, SEMA6C, SEMA7A, SENP2, SENP3, SENP5, SENP6, SENP8, SEPHS1, SEPSECS, SEPTIN1, SEPTIN10, SEPTIN11, SEPTIN2, SEPTIN3, SEPTIN5, SEPTIN7, SEPTIN8, SEPTIN9, SERAC1, SERBP1, SERF2, SERGEF, SERHL2,
SERINC1, SERINC2, SERINC4, SERINC5, SERP1, SERPINB1, SERPINB6, SERPINB8, SERPINE1, SERPINE2, SERPINH1, SERPINI1, SERTAD1, SERTAD2, SERTAD3, SESN1, SESTD1, SET, SETBP1, SETD1A, SETD2, SETD3, SETD5, SETD7, SETD9,
SETDB1, SETDB2, SETMAR, SETX, SEZ6, SEZ6L, SEZ6L2, SF1, SF3A1, SF3A2, SF3A3, SF3B1, SF3B2, SF3B3, SF3B4, SF3B5, SF3B6, SFI1, SFMBT1, SFMBT2, SFPQ, SFR1, SFRP2, SFSWAP, SFT2D1,
SFT2D2, SFT2D3, SFTPA1, SFTPA2, SFXN4, SFXN5, SGCB, SGCE, SGF29, SGK1, SGK3, SGMS1, SGMS2, SGO1, SGO2, SGPL1, SGPP1, SGSH, SGSM1, SGSM2, SGSM3, SGTA, SGTB, SH2B1, SH2B2,
SH2B3, SH2D4B, SH2D6, SH2D7, SH3BGR, SH3BGRL, SH3BGRL2, SH3BGRL3, SH3BP1, SH3BP2, SH3BP4, SH3BP5, SH3BP5L, SH3D19, SH3GL1, SH3GLB1, SH3GLB2, SH3KBP1, SH3PXD2B, SH3RF1, SH3RF2, SH3RF3, SH3TC1, SH3YL1, SHANK2,
SHANK3, SHARPIN, SHB, SHBG, SHC1, SHC3, SHC4, SHFL, SHH, SHISA3, SHISA4, SHISA5, SHISA8, SHISAL2A, SHISAL2B, SHKBP1, SHLD1, SHLD2, SHLD3, SHMT1, SHMT2, SHOC2, SHOX2, SHPK, SHPRH,
SHROOM2, SHROOM3, SHTN1, SIAE, SIAH1, SIAH2, SIDT1, SIDT2, SIGLEC15, SIGMAR1, SIK2, SIK3, SIKE1, SIL1, SIM1, SIM2, SIMC1, SIN3A, SIN3B, SINHCAF, SIPA1, SIPA1L1, SIRAL1, SIRAL2, SIRPA,
SIRT1, SIRT2, SIRT3, SIRT4, SIRT5, SIRT6, SIRT7, SIVA1, SIX1, SIX2, SIX4, SIX6, SKA1, SKA2, SKA3, SKAP2, SKI, SKIC2, SKIC3, SKIC8, SKIDA1, SKIL, SKP1, SKP2, SLAIN1
